Transcription factor: HOXC4 (homeobox C4)
Species: Homo sapiens
Database: ChEA3 tissue library, adipose
Content: genes co-expressed with the factor in samples of this tissue

Co-expressed genes (300):
HOXC6, HOXC5, MXRA8, HOXC8, SYDE1, IRX3, FRS3, CD99, PXDC1, NLGN2, CDC42EP1, CHST14, TGFB1I1, HOXC9, ZNF703, TMEM240, SF3A2, MYPOP, ZNF503, SF3B4, JDP2, RELA, RARG, ACD, PRR14,
HSPB1, PHETA2, EFEMP2, PIAS3, HOXC10, B4GALT2, RFNG, HNRNPA0, DOK4, AC009336.19, MLLT1, FAM50B, DXO, ZDHHC8, NHLRC4, EMD, RHBDF1, HOXB2, NPR2, CCHCR1, POFUT2, ZNF865, ARHGDIA, C11orf68, CRTC1,
CHMP4B, COXFA4L2, USP21, HDAC7, PKN1, COL16A1, CALHM2, GDI1, PDAP1, LDOC1, THY1, IFFO1, SPACDR, SGSH, TMEM204, RING1, IQSEC2, RPLP1, PRSS53, TAX1BP3, MEN1, SRC, DBH, C1QTNF5, MAGEE1,
RP4-583P15.15, ERF, C16orf86, EN1, ARSA, TMEM50A, UBE2I, SLC16A5, TRIP10, KCTD15, ATF6B, CYTH3, SCARF2, CALML6, LOX, HOXC11, HOMER3, SART1, B3GNT8, C11orf24, RTL8A, IDUA, CSF1, AC138969.4, CTA-963H5.5,
RUSC2, CDK11B, FAM167B, MARCKS, HAPLN3, MESP2, MTA1, RP11-115L11.1, BTBD2, ADAM33, ANO7L1, PPDPF, CDC37, OSBPL5, RASD2, INKA1, ZNF358, FBRS, SHFL, RNF208, ATF4, IRX2-DT, CAPN1, HOXB5, ZMIZ2,
TPD52L2, HOXD4, SRRT, PRAF2, CAPNS1, TMEM86B, MOSPD3, PCBP4, TBX19, LEMD2, CLEC11A, CIZ1, PPP1R18, TMEM44, RP4-740C4.5, TMEM256-PLSCR3, GNB3, CACNB1, HIC1, GHDC, LCAT, BANF1, UBALD1, PFN1, NPDC1,
HCG4B, RTL8C, EPHB3, EPN2, FXYD5, NAALADL1, ISLR, CENPB, FLOT1, MMP17, PLD2, NTF3, PIDD1, INPP5E, RCN3, TADA3, RPL29P19, RALY, RNPEP, MXRA7, HAUS7, GAL3ST4, UCN, LIMS2, NUCB1,
PDE4A, MAPK3, SSBP3, RAB11B, PPP2R3B, SAP25, CPNE1, SSBP4, SNRPA, CUEDC1, ZNF319, UCKL1, CLIP3, LRRC75B, IFITM3, KCTD10, ARL8A, ZFPL1, PTBP1, TCEA2, MNMIP1, SPRED2, TRPV4, U2AF2, LZTS2,
PLPP7, LRRC43, NDOR1, SH2B1, TWIST2, BAIAP2L2, TRIM3, LIME1, CDC42EP5, PDIA3, TICAM1, NDST1, ARHGAP33, TBX1, RAB11FIP3, GGT7, FKBP9, PRSS30P, SUMO3, ZBTB7A, FAM43A, S100A10, OTUD5, CAMTA2, CHMP1A,
CIMAP1D, WDR45B, EIF2S2, AKT1S1, SDR39U1, ARFGAP1, CITED2, RP11-1212A22.4, REXO2, KLHL17, LAMP1, MBD6, PRKCSH, CDK2AP1, WRAP73, C9orf50, FOXS1, LTBP3, LRRC32, FBXL6, PACS1, NPIPA1, RNF220, RAB35, TAF6,
ALPK2, TMEM214, IRX5, VKORC1, CCR10, C20orf96, ADGRA2, HDGF, A4GALT, SHKBP1, RAB5C, CD248, UBA1, NFATC4, ZNF598, DRD4, GNB2, PTMS, PODNL1, TMUB1, AKAP17A, COL6A2, GNAI2, RPL8, MINK1,
ATXN2L, CDR2L, TMEM121, MAP3K10, VEGFC, METTL21C, CSNK1D, BASP1, KHSRP, TREX2, ZNF296, FBXL12, CSNK1E, MFAP2, PHF1, SYNGAP1, RP11-420L9.2, FIZ1, LPCAT4, PIP5K1C, CTBP2, SSTR1, TEAD3, RNPS1, ARF5
